Organism: Mus musculus
Source: Alliance of Genome Resources curated wild-type expression
Aspect: anatomical structure

Genes expressed here (1):
- Frat1 (frequently rearranged in advanced T cell lymphomas): (TS25, knock-in reporter) PMID:10534617

Structure: right lung cranial lobe bronchiole
Identifier: EMAPA:19006
Parent terms: is a right lung bronchiole; part of right lung cranial lobe
